Paracoccus denitrificans PD1222: curated Gene Ontology annotations
Source: UniProt-GOA
Evidence codes: EXP inferred from experiment; IDA direct assay; IMP mutant phenotype; ISS sequence or structural similarity

NAD+ catabolic process (biological process, GO:0019677)
- Pden_0113 (NAD(+) hydrolase PdTIR): involved in, IDA PMID:29395922

amino-acid betaine catabolic process (biological process, GO:0006579)
- hpbD (4-hydroxyproline betaine 2-epimerase): involved in, IMP PMID:24056934
- hypF (4-hydroxyproline 2-epimerase): involved in, IMP PMID:24056934

glycolate catabolic process (biological process, GO:0046296)
- bhcC (3-hydroxy-D-aspartate aldolase): involved in, IMP PMID:31723261
- bhcD (Iminosuccinate reductase): involved in, IMP PMID:31723261
- bhcA (L-aspartate--glyoxylate aminotransferase): involved in, IMP PMID:31723261
- bhcB (Beta-hydroxyaspartate dehydratase): involved in, IMP PMID:31723261

glyoxylate catabolic process (biological process, GO:0009436)
- bhcC: involved in, IMP PMID:31723261
- bhcD: involved in, IMP PMID:31723261
- bhcA: involved in, IMP PMID:31723261
- bhcB: involved in, IMP PMID:31723261

heme biosynthetic process (biological process, GO:0006783)
- hemN (Oxygen-independent coproporphyrinogen III oxidase): involved in, ISS

regulation of DNA-templated transcription (biological process, GO:0006355)
- bhcR (HTH-type transcriptional regulator BhcR): involved in, IDA PMID:31723261

4 iron, 4 sulfur cluster binding (molecular function, GO:0051539)
- hemN: enables, ISS

4-hydroxyproline epimerase activity (molecular function, GO:0047580)
- hypF: enables, IDA PMID:24980702; enables, IDA PMID:24056934

DNA binding (molecular function, GO:0003677)
- bhcR: enables, IDA PMID:31723261

DNA-binding transcription repressor activity (molecular function, GO:0001217)
- lexA (LexA repressor): enables, IMP PMID:10217491

NAD+ nucleosidase activity (molecular function, GO:0003953)
- Pden_0113: enables, IDA PMID:29395922

NADH binding (molecular function, GO:0070404)
- bhcD: enables, IDA PMID:31723261

acetaldehyde dehydrogenase (NAD+) activity (molecular function, GO:0140087)
- adh (Aldehyde dehydrogenase): enables, EXP PMID:23603744

amino-acid racemase activity (molecular function, GO:0047661)
- hpbD: enables, IDA PMID:24056934

coproporphyrinogen dehydrogenase activity (molecular function, GO:0051989)
- hemN: enables, ISS

glycine:oxaloacetate transaminase activity (molecular function, GO:0047303)
- bhcA: enables, IDA PMID:31723261

hydro-lyase activity (molecular function, GO:0016836)
- bhcB: enables, IDA PMID:31723261

magnesium ion binding (molecular function, GO:0000287)
- bhcC: enables, IDA PMID:31723261

molecular function inhibitor activity (molecular function, GO:0140678)
- Pden_2862 (DUF1476 domain-containing protein): enables, IMP PMID:24522203

oxidoreductase activity, acting on the CH-NH2 group of donors, NAD or NADP as acceptor (molecular function, GO:0016639)
- bhcD: enables, IDA PMID:31723261

oxo-acid-lyase activity (molecular function, GO:0016833)
- bhcC: enables, IDA PMID:31723261

pyridoxal phosphate binding (molecular function, GO:0030170)
- bhcC: enables, IDA PMID:31723261

racemase and epimerase activity, acting on amino acids and derivatives (molecular function, GO:0016855)
- hpbD: enables, IDA PMID:24056934

taurine:pyruvate transaminase activity (molecular function, GO:0031299)
- hpa/tpa (Hypotaurine/taurine--pyruvate aminotransferase): enables, EXP PMID:23603744

trans-L-3-hydroxyproline dehydratase activity (molecular function, GO:0050346)
- Pden_1184 (Trans-3-hydroxy-L-proline dehydratase): enables, EXP PMID:24980702

transcription cis-regulatory region binding (molecular function, GO:0000976)
- lexA: enables, IMP PMID:10217491

zinc chaperone activity (molecular function, GO:0140827)
- aztD (Zinc chaperone AztD): enables, IDA (has input UniProtKB:A1B2F3) PMID:26468286

zinc ion binding (molecular function, GO:0008270)
- aztC (High-affinity zinc uptake system protein AztC): enables, IDA PMID:26468286; enables, IDA PMID:25787075
- aztD: enables, IDA PMID:26468286

cytoplasm (cellular component, GO:0005737)
- hemN: located in, ISS

periplasmic space (cellular component, GO:0042597)
- znuA (High-affinity zinc uptake system protein ZnuA): located in, EXP PMID:30353723
- aztC: located in, IDA PMID:25787075
- aztD: located in, IDA PMID:26468286; located in, EXP PMID:31428696

plasma membrane (cellular component, GO:0005886)
- ccoP (Cbb3-type cytochrome c oxidase subunit CcoP): located in, ISS

protein-DNA complex (cellular component, GO:0032993)
- lexA: part of, IMP PMID:10217491
